GO term: protein linear deubiquitination
Species: Xenopus tropicalis
Database: Gene Ontology annotations
Description: A protein deubiquitination process in which a linear polymer of ubiquitin, formed by the amino-terminal methionine (M1) of one ubiquitin molecule and by the carboxy-terminal glycine (G76) of the next, is removed from a protein.
Identifier: GO:1990108
Parent terms: is a protein deubiquitination
Aspect: biological process
Evidence codes: IEA electronic annotation

Genes annotated directly (2):
- otulin (OTU deubiquitinase with linear linkage specificity): acts upstream of or within, IEA
- spata2 (spermatogenesis associated 2): acts upstream of or within, IEA
